Organism: Mus musculus
Source: miEAA, miRTarBase mature

microRNAs (8):
- mmu-miR-467f
- mmu-miR-7116-3p
- mmu-miR-669c-3p
- mmu-miR-6951-3p
- mmu-miR-466q
- mmu-miR-466f-3p
- mmu-miR-7078-3p
- mmu-miR-7013-3p

microRNA set: Prpf38b
